# protein phosphatase inhibitor activity

Organism: Drosophila melanogaster
Source: Gene Ontology annotations
Aspect: molecular function
Evidence codes: IBA biological aspect of ancestor; IDA direct assay; IEA electronic annotation; IGI genetic interaction; IPI physical interaction

Binds to and stops, prevents or reduces the activity of a protein phosphatase.

Genes annotated directly (8):
- endos (endosulfine): enables, IDA PMID:22649080; IBA
- I-2 (Inhibitor-2): enables, IDA (has input Pp1-87B) PMID:10601641; IDA (has input Pp1-87B; has input flw; has input Pp1-13C; has input Pp1alpha-96A) PMID:12750335; IEA; IBA
- CycG (Cyclin G): enables, IPI with wdb, wrd (part of positive regulation of phosphatidylinositol 3-kinase/protein kinase B signal transduction) PMID:26980713
- NiPp1 (Nuclear inhibitor of Protein phosphatase 1): enables, IDA (has input Pp1-87B; has input Pp1-13C; has input flw; has input Pp1alpha-96A) PMID:12750335
- CG12620 (uncharacterized protein): enables, IEA; IBA
- I-t (inhibitor-t): enables, IDA PMID:9821974
- CG6380 (uncharacterized protein): enables, IEA; IBA
- Tap42 (Two A-associated protein of 42kDa): enables, IGI with mts PMID:22701670

Further genes annotated to more specific terms (4):
CG17124 CG4497 CG13994 I-3

Identifier: GO:0004864
Synonyms: phosphoprotein phosphatase inhibitor activity
Parent terms: is a phosphatase inhibitor activity; is a protein phosphatase regulator activity
Child terms with annotated genes: protein serine/threonine phosphatase inhibitor activity (5)
